Set: PMC2238789__F4
Species: Homo sapiens
Database: Harmonizome dataset PFOCR Pathway Figure Associations 2024
Description: Neuronal pathway containing proteins found in Lewy bodies [] (Pathway Figure Optical Character Recognition, )
Study: PMC2238789
Link: https://pfocr.wikipathways.org/figures/PMC2238789__F4.html
Set type: pathway
Association: protein-pathway associations extracted from figures in published literature
Measurement: association by literature curation

Genes (16):
C7, CALB1, CHGA, CLU, CYCS, HSPB1, MAP1B, MAP2, NEFH, NEFL, NFKBIA, NPC1, SNCA, SOD1, SYP, TH
